Organism: Mus musculus
Source: Gene Ontology annotations
Aspect: biological process
Evidence codes: IMP mutant phenotype

Genes annotated directly (1):
- Gli3 (GLI-Kruppel family member GLI3): acts upstream of or within, IMP PMID:17395647

GO term: anterior semicircular canal development
The progession of the anterior semicircular canal from its initial formation to the mature structure.
Identifier: GO:0060873
Parent terms: is a semicircular canal development
